Glc3Man9GlcNAc2 oligosaccharide glucosidase activity
Dictyostelium discoideum, Gene Ontology annotations

Catalysis of the exohydrolysis of the non-reducing terminal glucose residue in the mannosyl-oligosaccharide Glc(3)Man(9)GlcNAc(2).

Identifier: GO:0004573
Synonyms: mannosyl-oligosaccharide glucosidase (processing A-glucosidase I) activity; trimming glucosidase I
Parent terms: is a alpha-glucosidase activity
Aspect: molecular function
Evidence codes: IBA biological aspect of ancestor; IEA electronic annotation

Genes annotated directly (2):
- DDB_G0279941 (hypothetical protein): enables, IEA
- DDB_G0280145 (glycoside hydrolase family 63 protein): enables, IEA; IBA
